Lymphoproliferative Disorders
Homo sapiens, Harmonizome dataset HuGE Navigator Gene-Phenotype Associations

Set type: phenotype
Association: gene-phenotype associations by automated GWAS curation
Measurement: genetic association by text-mining

Genes (188):
IL18 ERCC6 TNFRSF18 ERCC2 TYK2 FADD IL1R1 MYC GSTP1 TLR2 LTA JAK3 BCL2L11 BCL2A1 BTK ERCC3 CASP8 VHL CYP2C8 TTF1 CD79B CXCL8 RAD54L JAK1 TNFSF8
TNFRSF13C AICDA CASP2 EPOR CD79A VCAM1 PRKDC IL6R FASLG NFKB2 CASP7 CXCR2 LIG3 MDM2 CYP3A5 SLC11A1 IL12RB1 MYD88 FCGR3A MRE11 ERCC5 CCND1 CASP4 TNFSF13 NFKB1
IL1RN ERCC1 BLM IL13 ICAM1 TNFRSF1A VEGFA GPX2 FAS BCL10 RPL13P2 IL5 BRCA2 LMO2 CD40 XRCC1 NBN FES GPX3 IL19 CASP1 TNFRSF10A CD70 CASP14 MIR221
LIG4 RAG2 SH2D1A GPX4 IL6ST IL12B TLR1 IKBKB TNFRSF10D RELB CYP2C19 MTHFR TPMT CSK TNFRSF12A TNFSF14 BCL7C TLR4 IL15 HLA-B WRN NFRKB FLT3 IL2 CD28
BRCA1 BCL2L1 IL12A CFLAR TNFRSF13B TNFRSF10B CASP6 IGHV1-69 TNFRSF14 IL12RB2 XRCC3 XIAP CXCR1 NFKBIA CASP8AP2 XRCC2 IL10RA BMX RAG1 BAK1 DAAM2 TNFRSF10C TLR6 CASP5 CD81
RIPK2 TRADD IL10 TRAF6 TNFRSF1B TNFRSF9 ABCB1 TRAF2 TNF CASP3 IL9 CCL5 IFNG HLA-A BCL6 IL1R2 BAX IL4 IL1B SYK CYP2C9 CASP9 IL6 IRF4 LIG1
CHUK TLR10 TGFB1 IL4R BCL2 FCGR2A BCL2L2 HLA-DRB1 PIM1 CD4 TP53I3 NFKBIE RAD50 KLRK1 BCL7A CD5 TRAF5 TNFSF10 STYK1 TP53 MIR222 RIPK1 XRCC4 BCL2L10 RELA
TANK TNFSF4 TNFSF9 PRF1 CTLA4 REL RAD51 IL10RB TNFSF18 IFNL3 IL1A JAK2 GPX1
